Organism: Rattus norvegicus
Source: Alliance of Genome Resources disease annotations
Evidence codes: IEA electronic annotation

Associated genes (1):
- Sptan1 (spectrin, alpha, non-erythrocytic 1): implicated via orthology, IEA based on SPTAN1 (Hsa)

Disease: autosomal dominant distal hereditary motor neuronopathy 11
An autosomal dominant distal hereditary motor neuronopathy that is characterized by juvenile or young-adult onset of distal limb muscle weakness and atrophy mainly affecting the lower limbs, resulting in gait instability and walking difficulties and that has material basis in heterozygous mutation in the SPTAN1 gene on chromosome 9q34.
Identifier: DOID:0081400
Synonyms: DHMN11; distal hereditary motor neuronopathy 11; distal hereditary motor neuropathy type 11; HMND11
Parent terms: is a autosomal dominant distal hereditary motor neuronopathy
